Organism: Drosophila melanogaster
Source: TFLink, small- and large-scale evidence

Targets (4):
PolD3, CycT, CtsL1, Rpn13

Transcription factor: MRG15 (MORF-related gene 15)
